Organism: Danio rerio
Source: Alliance of Genome Resources disease annotations
Evidence codes: IEA electronic annotation

Associated genes (1):
- irf9 (interferon regulatory factor 9): implicated via orthology, IEA based on IRF9 (Hsa)

Disease: immunodeficiency 65
A primary immunodeficiency disease characterized by onset in early infancy of recurrent and severe viral infections, impaired cellular type I interferon response, and poor outcomes after vaccination with live attenuated vaccines that has material basis in homozygous or compound heterozygous mutation in the IRF9 gene on chromosome 14q12.
Identifier: DOID:0111978
Synonyms: IMD65; immunodeficiency 65, susceptibility to viral infections
Parent terms: is a autosomal recessive disease; is a primary immunodeficiency disease
